Disease: central areolar choroidal dystrophy
Species: Homo sapiens
Database: GenCC gene-disease validity submissions
Identifier: MONDO:0008982

Genes (3):
- GUCY2D (guanylate cyclase 2D, retinal): supportive (autosomal dominant, Orphanet) PMID:22695961; limited (autosomal recessive, G2P) PMID:22695961
- GUCA1A (guanylate cyclase activator 1A): supportive (autosomal dominant, Orphanet) PMID:28125083
- PRPH2 (peripherin 2): supportive (autosomal dominant, Orphanet) PMID:14557183
